Organism: Homo sapiens
Source: ChEA3 tissue library, upper GI
Content: genes co-expressed with the factor in samples of this tissue

Co-expressed genes (300):
ISLR2 INSL3 MMP24OS SLC25A1P5 DPH3P1 SYPL2 RP11-10G12.2 RASD1 SYCE1 NUDT19P5 CTB-187L3.1 LONRF2P2 GTF2IP3 IGHV3OR16-13 ZNF209P ABC13-47488600E17.1 RP11-341D18.5 AC027612.4 RP11-259G18.1 RP11-198M15.1 CTD-2561J22.2 RP11-557J10.3 HNRNPMP1 CEACAM3 FRG1FP
ATP5F1AP2 AC005795.1 RP13-383K5.4 RP5-875O13.7 CH17-60O17.7 RP1-47A17.1 CTC-429P9.4 TMPRSS6 MAST1 PBX2P1 CIBAR1P1 MRPL46 WRAP73 PCDHB9 VSIG8 CTD-2370N5.3 RP3-468K18.7 H2AC7 DNASE1L2 NEURL2 CNPY4 SRSF10P1 MYRIP SSTR1 UNC119B
C10orf55 PROCA1 RP11-497H16.8 ITGB3 LCN10 UQCRFS1P1 SKINT1L IGHD FIGNL2 IL6STP1 IGKV1-9 POPDC1 ST18 TMEM242 TNFRSF17 RP11-51L5.7 TEX2 TRPM3 TMEM217 TMEM86B AC007192.4 RPL6P27 RP11-274B21.3 CARF APOBR
AC243756.1 KIAA1614 MAST3 F5 GFI1 GDF9 RP11-366M4.11 H2BP2 CCDC32 TPSB2 RPS29P6 DENND11 WFDC11 SRP54-AS1 NRTN AKAP5 KLHL3 TPM3P6 RPL15P21 SMPD1 USP22 RTN2 IRS2 TBC1D24 RPS4XP22
IFNLR1 AC009299.5 XYLT1 ITGAL LRTM3 PDILT RP11-494K3.2 JARID2 ALPK3 ZSCAN20 STAG3L1 TPSAB1 GDF1 ZNF846 GNB5 PEBP4 PPP1R21 IGHV3-23 JADE2 CH17-385C13.2 NPFFR1 RPL17P26 C8orf48 ZNF587B CASTOR2
SLC29A4 C5orf34 SPATA31H1 C2CD4B RAB11FIP4 MPG TMEM267 ZNF57 ADAM8 SPN TIRAP TRPC1 STX8 SLC5A5 EIF2AK3 OR6K1P TAGLN2P1 WDR81 MCTP1 MOB3A AL135787.1 DRP2 PCID2 RPL23A CLMN
H2BC6 RPL13A ARHGEF37 CLEC12B RP5-824H1.1 SDR39U1 TATDN2P2 RP11-234B24.5 CTC-559E9.2 TBC1D16 RP11-629B11.4 SLC2A3P1 SUMO1P4 INMT PHB1P18 RP11-390F4.2 PRAM1 CENPP DTX4 RP11-152F13.13 RP11-91I11.1 H2BP1 RP11-391L3.5 TOMM22P5 ZFP3
KLHL11 SMARCE1P2 HEY2 WDR89 RP1-95L4.3 HPR RP4-800M22.1 ASB1 TENT5A HP ARRB1 SPTB TSSC4 MSTN RP5-837I24.5 AC012066.1 RD3 RP11-385D13.1 PPIAL4E HMGB3P22 IER2 MUSK RDH12 RP11-79P5.10 CARM1LP
EXOSC8 PDXDC2P PSD4 ARHGAP19-SLIT1 MICA ZNF629 ZNF641 ARPC4-TTLL3 NT5DC1 DAOA GEMIN2 CCDC85C CD48 ACSM6 SPATA21 TMUB2 RP11-307E17.11 RP11-505K9.4 TATDN3 RPL10AP5 ISLR RAB6C-AS1 MARCHF2 SAMTOR ELL3
CCNB3 GOLGA8VP CAPN7 NOTCH2NLA MBLAC1 RPL21 RPL7P33 H4C3 TBKBP1 AP3D1 TUBA5P RHPN2 POLB ZNF778 AC007790.4 TMEM181 UBBP4 FAM169A IMPDH1P10 THOP1 MED8 RP11-543E8.2 ZNF793 CTA-85E5.6 RP11-254B13.4
GLYAT MOB3B RP11-90P5.1 JMJD4 SCRG1 TMEM71 P2RY1 RP11-57C19.2 ZPLD1 RP11-621K7.1 NBPF8 GRAMD1B RP11-366I13.3 MYOM3 PIP5K1B AC079922.2 FAM197Y7 RPSAP49 IGLL3P RP11-33B1.1 FAM197Y3 ZCCHC24 TBC1D2B RP11-591L14.1 ZNF420
LMCD1 KCTD10 GOLGA6L1 ATG4C DGAT1 AXIN2 PGPEP1L TMEM200C PTGER4 FTCD CHDH TMEM94 IGSF1 KIF21B FPGT-TNNI3K AC002429.5 ZNF543 DIAPH3 SLC9A7 HEATR5A RPL31P1 CIAPIN1 SLC25A18 JRK ANKRD20A18P

Transcription factor: ZNF71 (zinc finger protein 71)
